# WAY-346000

Organism: Homo sapiens
Source: Probes & Drugs

Targets (6):
- KMT2A (lysine methyltransferase 2A): biochemical pActivity 5.3
- RORC (RAR related orphan receptor C): biochemical pActivity 4.95
- LMNA (lamin A/C): biochemical pActivity 4.45
- MAPT (microtubule associated protein tau): biochemical pActivity 5.03
- HTT (huntingtin): biochemical pActivity 4.45
- MEN1 (menin 1): biochemical pActivity 5.3
